Disease: Spondyloepimetaphyseal Dysplasia, Guo-Campeau Type
Species: Rattus norvegicus
Database: Rat Genome Database disease ontology annotations
Description: A severe bone dysplasia resulting in significant short stature with variable anomalies of the spine, pelvis, hips, and extremities, including short, rudimentary, or absent digits. Patients also exhibit variable facial dysmorphisms. Caused by compound heterozygous mutation in the ERI1 gene on chromosome 8p23.
Identifier: DOID:9005650
Synonyms: SEMDGC
Parent terms: is a spondyloepimetaphyseal dysplasia
Evidence codes: ISO sequence orthology

Genes annotated directly (1):
- Eri1 (exoribonuclease 1): ISO from OMIM; ISO from ClinVar PMID:25741868; ISO from ClinVar PMID:37352860
